# Usp29

Organism: Mus musculus
Source: miEAA, miRTarBase mature

microRNAs (6):
- mmu-miR-1194
- mmu-miR-3102-3p
- mmu-miR-466f-3p
- mmu-miR-467f
- mmu-miR-669f-3p
- mmu-miR-703
